Inositol Metabolism
Mus musculus, PathWhiz, Enrichment Map gene sets

Identifier: PW064607
Note: members projected from human orthologs

Genes (10):
- Inpp5f (inositol polyphosphate-5-phosphatase F)
- Inppl1 (inositol polyphosphate phosphatase-like 1)
- Pik3c3 (phosphatidylinositol 3-kinase catalytic subunit type 3)
- Pik3cd (phosphatidylinositol-4,5-bisphosphate 3-kinase catalytic subunit delta)
- Pik3r4 (phosphoinositide-3-kinase regulatory subunit 4)
- Plce1 (phospholipase C, epsilon 1)
- Prex1 (phosphatidylinositol-3,4,5-trisphosphate-dependent Rac exchange factor 1)
- Ptpmt1 (protein tyrosine phosphatase, mitochondrial 1)
- Vac14 (Vac14 homolog (S. cerevisiae))
- Zfyve16 (zinc finger, FYVE domain containing 16)
